Disease: PINEAL HYPERPLASIA, INSULIN-RESISTANT DIABETES MELLITUS, AND SOMATIC ABNORMALITIES
Species: Homo sapiens
Database: Rat Genome Database disease ontology annotations
Identifier: DOID:9001863
Synonyms: MENDENHALL SYNDROME; PINEAL HYPERPLASIA AND DIABETES MELLITUS SYNDROME; RABSON-MENDENHALL SYNDROME
Parent terms: is a Hyperplasia; is a diabetes mellitus
Evidence codes: IAGP association of genotype and phenotype

Genes annotated directly (1):
- INSR (insulin receptor): IAGP from ClinVar; IAGP from OMIM; IAGP from ClinVar PMID:10933564; 11 more
